Organism: Mus musculus
Source: DIANA-TarBase v9

Targets supported by HITS-CLIP (50):
Acadm, Arf1, Arl6ip1, Atad2, Atad3a, Bcl11b, Bcl2l1, Btg2, Ccn2, Celf1, Cnot6l, Dars1, Dcaf10, Dcps, Dpp8, Eif4g2, Epha1, Ercc1, Galk1, Gigyf1, Golph3, Hapstr1, Hspa4, Jcad, Macf1,
Mki67, Mtdh, Mtmr1, Prpf4b, Prr13, Ptpn11, Rab12, Rbm7, Selenof, Setd1b, Slc25a13, Slc35f5, Slfn2, Smg1, Smpd4, Spred1, St7, St8sia4, Tigar, Tmem64, Tnrc6a, Ucp2, Usp28, Zfp710, Zfp800

microRNA: mmu-miR-6376
